Organism: Mus musculus
Source: miEAA, miRPathDB GO Molecular function mature

microRNAs (7):
mmu-miR-148a-3p mmu-miR-148b-3p mmu-miR-152-3p mmu-miR-1927 mmu-miR-1960 mmu-miR-582-5p mmu-miR-7a-5p

microRNA set: ligand-gated ion channel activity
